# AMILORIDE

Organism: Homo sapiens
Source: DSigDB
Evidence: approved drug, PubChem bioassay activity

Targets (5):
- SLC5A7 (solute carrier family 5 member 7)
- ADORA2A (adenosine A2a receptor): Ki 3.28 uM; Ki 11.6 uM; Ki 12.0 uM
- MAOA (monoamine oxidase A): IC50 3.909 uM
- CYP1A2 (cytochrome P450 family 1 subfamily A member 2)
- TP53 (tumor protein p53): Ratio Potency (uM) 33.4915 uM
